Organism: Mus musculus
Source: CellMarker 2.0
Tissue: Small intestine
Condition: normal

Marker genes (3):
- Abcc8 (ATP-binding cassette, sub-family C member 8): experiment (PMID 31668390)
- Fapb5: experiment (PMID 31668390)
- Scgn (secretagogin, EF-hand calcium binding protein): experiment (PMID 31668390)

Cell type: Peptidergic Enteroendocrine(PE) cell, Small intestine
Papers: Rfx6 promotes the differentiation of peptide-secreting enteroendocrine cells while repressing genetic programs controlling serotonin production. Molecular metabolism 2019 (PMID 31668390)
